Organism: Homo sapiens
Source: Human Protein Atlas

Genes (67):
- HDGF
- FGF6
- FGF10
- PDGFB
- NRG1 (neuregulin 1)
- NTF3 (neurotrophin 3)
- OGN (osteoglycin)
- FGF3
- EREG (epiregulin)
- CCN6
- GDNF
- NGF
- CDNF
- PDGFA
- FGF19
- MANF
- VEGFA
- TGFB2
- MDK (midkine)
- PGF
- NRG4 (neuregulin 4)
- FGF7
- FGF8
- BDNF
- VEGFC
- NTF4 (neurotrophin 4)
- NRG3 (neuregulin 3)
- PROK1 (prokineticin 1)
- PDGFD
- FGF21
- BTC (betacellulin)
- HBEGF
- CRIPTO (cripto, EGF-CFC family member)
- NRTN (neurturin)
- NRG2 (neuregulin 2)
- FGF22
- CLEC11A (C-type lectin domain containing 11A)
- EFEMP1 (EGF-like fibulin extracellular matrix protein 1)
- FGF23
- FGF16
- PSPN (persephin)
- TFF1
- FGF18
- EPGN (epithelial mitogen)
- THBS4 (thrombospondin 4)
- FGF20
- GFER
- KITLG (KIT ligand)
- FGF9
- HGF
- IGF1
- MIA (MIA SH3 domain containing)
- FGF2
- FGF1
- VEGFB
- FGF5
- ARTN (artemin)
- FGF17
- VEGFD
- FGF4
- PTN (pleiotrophin)
- TIMP1 (TIMP metallopeptidase inhibitor 1)
- PDGFC
- VGF
- TGFB3
- TGFA
- AMH (anti-Mullerian hormone)

Gene class: Growth factor
